X-Linked Thrombocytopenia, Intermittent
Homo sapiens, Rat Genome Database disease ontology annotations

Identifier: DOID:9005525
Parent terms: is a X-linked monogenic disease; is a thrombocytopenia
Evidence codes: IAGP association of genotype and phenotype

Genes annotated directly (1):
- WAS (WASP actin nucleation promoting factor): IAGP from ClinVar
